Organism: Homo sapiens
Source: Harmonizome dataset GeneRIF Biological Term Annotations
Set type: biological term
Association: gene-biological term associations from literature-supported statements describing functions of genes
Measurement: association by literature curation

Genes (11):
ACP3 HLA-DRB1 HSPA1A IL10 IL1B KLK3 NKX3-1 PCA3 TGFBR2 TNF VDR

Gene set: prostatitis
Infiltration of inflammatory cells into the parenchyma of PROSTATE. The subtypes are classified by their varied laboratory analysis, clinical presentation and response to treatment. (Experimental Factor Ontology, EFO_0003830)
